Organism: Homo sapiens
Source: miEAA, miRPathDB GO Biological process mature

microRNAs (4):
hsa-miR-187-3p, hsa-miR-148a-3p, hsa-miR-21-5p, hsa-miR-503-3p

microRNA set: interferon-gamma production
